NCIH2347 LUNG
Homo sapiens, Enrichr library Cancer Cell Line Encyclopedia

Set type: genes highly expressed in a cancer cell line relative to other lines
Resource: https://portals.broadinstitute.org/ccle/home

Genes (77):
- ABCA17P (ATP binding cassette subfamily A member 17, pseudogene)
- ACOXL (acyl-CoA oxidase like)
- ADGRF1 (adhesion G protein-coupled receptor F1)
- ADGRF5 (adhesion G protein-coupled receptor F5)
- ALOX15B (arachidonate 15-lipoxygenase type B)
- APOBEC3A (apolipoprotein B mRNA editing enzyme catalytic subunit 3A)
- ARL9 (ARF like GTPase 9)
- BHMT2 (betaine--homocysteine S-methyltransferase 2)
- BTC (betacellulin)
- C1orf220 (chromosome 1 putative open reading frame 220)
- CNTD1 (cyclin N-terminal domain containing 1)
- CRACR2A (calcium release activated channel regulator 2A)
- CSF2 (colony stimulating factor 2)
- CYP7B1 (cytochrome P450 family 7 subfamily B member 1)
- CYSLTR1 (cysteinyl leukotriene receptor 1)
- DCAF12L2 (DDB1 and CUL4 associated factor 12 like 2)
- DUSP13B (dual specificity phosphatase 13B)
- EPHX3 (epoxide hydrolase 3)
- FABP3 (fatty acid binding protein 3)
- FAM187B (family with sequence similarity 187 member B)
- FOXE1 (forkhead box E1)
- GRHL3 (grainyhead like transcription factor 3)
- HOPX (HOP homeobox)
- HSD11B1 (hydroxysteroid 11-beta dehydrogenase 1)
- IGFL2 (IGF like family member 2)
- IL33R (interleukin 33 receptor)
- IL37 (interleukin 37)
- KBTBD12 (kelch repeat and BTB domain containing 12)
- KCNS1 (potassium voltage-gated channel modifier subfamily S member 1)
- KHDC1L (KH domain containing 1 like)
- KLC3 (kinesin light chain 3)
- KLHL35 (kelch like family member 35)
- KRTAP3-1 (keratin associated protein 3-1)
- LCT (lactase)
- LHX6 (LIM homeobox 6)
- LMO3 (LIM domain only 3)
- LMO7 (LIM domain 7)
- LOC100128840
- LOC100506882
- LOC100507429
- LOC375196 (uncharacterized LOC375196)
- MEI1 (meiotic double-stranded break formation protein 1)
- MMP9 (matrix metallopeptidase 9)
- NAPSA (napsin A aspartic peptidase)
- NKX2-1 (NK2 homeobox 1)
- NKX2-1-AS1 (NKX2-1 antisense RNA 1)
- NKX2-8 (NK2 homeobox 8)
- NRK (Nik related kinase)
- PDLIM2 (PDZ and LIM domain 2)
- PEX5L-AS2 (PEX5L antisense RNA 2)
- RABGGTA (Rab geranylgeranyltransferase subunit alpha)
- RASGRF1 (Ras protein specific guanine nucleotide releasing factor 1)
- S100A5 (S100 calcium binding protein A5)
- SCGB3A1 (secretoglobin family 3A member 1)
- SFTA2 (surfactant associated 2)
- SFTA3 (surfactant associated 3)
- SFTPA2 (surfactant protein A2)
- SHE (Src homology 2 domain containing E)
- SLC34A2 (solute carrier family 34 member 2)
- SLC6A14 (solute carrier family 6 member 14)
- SNTN (sentan, cilia apical structure protein)
- STAG3 (STAG3 cohesin complex component)
- STEAP4 (STEAP4 metalloreductase)
- STK32A (serine/threonine kinase 32A)
- TCAIM (T cell activation inhibitor, mitochondrial)
- TCP11 (t-complex 11)
- TDRD10 (tudor domain containing 10)
- TEX15 (testis expressed 15, meiosis and synapsis associated)
- TMPRSS11E (transmembrane serine protease 11E)
- TNFRSF10C (TNF receptor superfamily member 10c)
- TRIM54 (tripartite motif containing 54)
- TSACC (TSSK6 activating cochaperone)
- VSIG1 (V-set and immunoglobulin domain containing 1)
- WFDC3 (WAP four-disulfide core domain 3)
- ZCWPW1 (zinc finger CW-type and PWWP domain containing 1)
- ZNF718 (zinc finger protein 718)
- ZPBP2 (zona pellucida binding protein 2)
